Organism: Mus musculus
Source: miEAA, Cellular miRNAome Highly expressed mature

microRNAs (14):
mmu-miR-10a-5p mmu-miR-10b-5p mmu-miR-148a-3p mmu-miR-191-5p mmu-miR-21a-5p mmu-miR-22-3p mmu-miR-26a-5p mmu-miR-302a-3p mmu-miR-302a-5p mmu-miR-302b-3p mmu-miR-302d-3p mmu-miR-92a-3p mmu-miR-92b-3p mmu-miR-99b-5p

microRNA set: Highly expressed in iPSC umbilical cord blood
